Set: protein kinase b binding
Species: Homo sapiens
Database: Harmonizome dataset GO Molecular Function Annotations
Description: Interacting selectively and non-covalently with protein kinase B, an intracellular kinase that is important in regulating glucose metabolism. (Gene Ontology, GO_0043422)
Link: http://amigo.geneontology.org/amigo/term/GO:0043422
Set type: molecular function
Association: gene-molecular function associations from curated gene annotations
Measurement: association by literature curation

Genes (11):
- ANKRD2 (ankyrin repeat domain 2)
- APPL1 (adaptor protein, phosphotyrosine interacting with PH domain and leucine zipper 1)
- ARRB2 (arrestin beta 2)
- BAD (BCL2 associated agonist of cell death)
- BCL10 (BCL10 immune signaling adaptor)
- CCDC88A (coiled-coil and HOOK domain protein 88A)
- CDC37 (cell division cycle 37, HSP90 cochaperone)
- PDE3B (phosphodiesterase 3B)
- PINK1 (PTEN induced kinase 1)
- RARA (retinoic acid receptor alpha)
- TRAF6 (TNF receptor associated factor 6)
